# autosomal dominant intellectual developmental disorder 72

Organism: Mus musculus
Source: Alliance of Genome Resources disease annotations
Evidence codes: IEA electronic annotation

An autosomal dominant intellectual developmental disorder characterized by developmental delay, predominant speech delay, autistic or attention-deficit/hyperactivity disorder features, overfriendliness, generalized hypotonia, overweight/obesity, and dysmorphic features that has material basis in heterozygous mutation in the SRRM2 gene on chromosome 16p13.

Associated genes (1):
- Srrm2 (serine/arginine repetitive matrix 2): implicated via orthology, IEA based on SRRM2 (Hsa)

Identifier: DOID:0061045
Synonyms: intellectual developmental disorder, autosomal dominant 72; MRD72
Parent terms: is a autosomal dominant intellectual developmental disorder
